# GUCCAGG

Organism: Rattus norvegicus
Source: miEAA, miRBase Seed family mature

microRNAs (1):
rno-miR-1956-5p
